Gene list: AM38 CENTRAL NERVOUS SYSTEM
Species: Homo sapiens
Database: Enrichr library Cancer Cell Line Encyclopedia
Set type: genes highly expressed in a cancer cell line relative to other lines
Resource: https://portals.broadinstitute.org/ccle/home

Genes (139):
NAT2 C5orf58 LRRC18 LTF IL24 IL23R GTF2F2 LOC100507226 CXCL6 COL13A1 BTG4 CCBE1 TEX19 LHB LOC257396 TDRG1 LOC100506480 OR51B4 LOC100134259 CYTL1 MPP4 GPR4 LOC730755 ABCC12 LOC100133308
SLC6A1 SPMIP9 SULT1B1 LOC100506974 PDE1C TIE1 AOX1 PLCZ1 GRPR RBFOX1 OLAH ADGRF5 CCDC172 CFAP46 MAGEA10 LOC100130938 CFAP54 AXDND1 MIR503HG CRADD TUBA3C TSGA10 ADGRD1 OR51B5 LOC100506557
HHIP ADAMTS6 ADAMTSL1 TAFA2 MOSMO F2RL2 LOC646268 DNAH11 LOC116437 S100G MMP3 NTNG1 TRHDE KRTAP4-7 PSG5 FMO3 CPA4 SGCZ WNK4 CFAP58 KRTAP4-9 DIO2 GLB1L3 SBSN PIWIL1
MACIR NF2 DAW1 FAM9B LOC100499489 ESM1 PCDHB7 PTGFR DIRAS3 RCVRN PLAC1 AJAP1 FGF1 LOC100506405 HOPX LOC389043 LOC100506994 MAGEA11 LINC02860 HHAT SAMD3 PPDPFL FAM9A FSTL5 TMPRSS15
LOC100506681 LINC01551 FAM133A LINC-PINT BABAM2 CATSPERD PAGE1 INSC PAX1 SORCS3 LINC02915 CSMD3 LOC643201 LOC100507330 KRT81 VEPH1 KCNU1 PRAC1 SUGT1P1 NOCT LOC100505718 SERPINB7 TMEM92 LOC201651 LOC100505716
HSD11B1 HBE1 OR51I1 KRTAP4-8 PSG1 LOC100506272 BCO2 LOC100128840 ADGRL4 CLDN11 APLN TRIM61 RBMY2FP LOC152225
